Organism: Homo sapiens
Source: Enrichr library Rummagene signatures
Set type: gene sets mined from supplementary tables of open-access papers
Resource: https://rummagene.com/

Labelled down (16):
- CTSB (cathepsin B)
- CCL4 (C-C motif chemokine ligand 4)
- CCL4L2 (C-C motif chemokine ligand 4 like 2)
- PAX8 (paired box 8)
- TREM2 (triggering receptor expressed on myeloid cells 2)
- DMKN (dermokine)
- KLK6 (kallikrein related peptidase 6)
- ARPC2 (actin related protein 2/3 complex subunit 2)
- SNCA (synuclein alpha)
- CCL3L1 (C-C motif chemokine ligand 3 like 1)
- CCL3 (C-C motif chemokine ligand 3)
- CCL4L1 (C-C motif chemokine ligand 4 like 1)
- CDH2 (cadherin 2)
- PLA2G7 (phospholipase A2 group VII)
- CCL18 (C-C motif chemokine ligand 18)
- CCL3L3 (C-C motif chemokine ligand 3 like 3)

Gene set: PMC4388387-pone.0122333.s005.xlsx-178 WTG down-Zirn Et Al 2006
Study: PMC4388387
